Organism: Drosophila melanogaster
Source: Gene Ontology annotations
Aspect: molecular function
Evidence codes: IEA electronic annotation

Genes annotated directly (1):
- CG14721 (uncharacterized protein): enables, IEA

GO term: UTP thiamine diphosphokinase activity
Catalysis of the reaction: UTP + thiamine = UMP + thiamine diphosphate.
Identifier: GO:0141200
Parent terms: is a diphosphotransferase activity
